Organism: Homo sapiens
Source: CellMarker 2.0
Tissue: Skin
Condition: normal

Marker genes (25):
- BCL2 (BCL2 apoptosis regulator): experiment (PMID 31465739)
- STAT3 (signal transducer and activator of transcription 3): experiment (PMID 31078570)
- CD69 (CD69 molecule): experiment (PMID 34548096)
- SYTL2 (synaptotagmin like 2): experiment (PMID 31078570)
- UBLCP1 (ubiquitin like domain containing CTD phosphatase 1): experiment (PMID 31078570)
- CD3E (CD3 epsilon subunit of T-cell receptor complex): experiment (PMID 33963011)
- IL23R (interleukin 23 receptor): experiment (PMID 33574815)
- RASGRP1 (RAS guanyl releasing protein 1): experiment (PMID 31164884)
- AFF3 (ALF transcription elongation factor 3): experiment (PMID 31078570)
- CCDC66 (coiled-coil domain containing 66): experiment (PMID 31078570)
- GIPR (gastric inhibitory polypeptide receptor): experiment (PMID 31078570)
- ERAP1 (endoplasmic reticulum aminopeptidase 1): experiment (PMID 31078570)
- GJB2 (gap junction protein beta 2): experiment (PMID 31078570)
- ZNF816 (zinc finger protein 816): reported as ZNF816A; experiment (PMID 31078570)
- CD4 (CD4 molecule): experiment (PMID 33963011)
- ABCG2 (ATP binding cassette subfamily G member 2 (JR blood group)): experiment (PMID 31078570)
- LNPEP (leucyl and cystinyl aminopeptidase): experiment (PMID 31078570)
- Th17: experiment (PMID 33574815)
- HERC5 (HECT and RLD domain containing E3 ubiquitin protein ligase 5): experiment (PMID 31078570)
- ERAP2 (endoplasmic reticulum aminopeptidase 2): experiment (PMID 31078570)
- FYCO1 (FYVE and coiled-coil domain autophagy adaptor 1): experiment (PMID 31078570)
- LEKR1 (leucine, glutamate and lysine rich 1): experiment (PMID 31078570)
- IFIH1 (interferon induced with helicase C domain 1): experiment (PMID 31078570)
- METTL1 (methyltransferase 1, tRNA methylguanosine): experiment (PMID 31078570)
- ANXA7 (annexin A7): experiment (PMID 31078570)

Cell type: CD4+ T cell, Skin
Cell Ontology: CL:0000624
Papers: Genetic Study on Small Insertions and Deletions in Psoriasis Reveals a Role in Complex Human Diseases. The Journal of investigative dermatology 2019 (PMID 31078570) | Mechanistic Characterization of RASGRP1 Variants Identifies an hnRNP-K-Regulated Transcriptional Enhancer Contributing to SLE Susceptibility. Frontiers in immunology 2019 (PMID 31164884) | A Genetic Variant in the BCL2 Gene Associates with Adalimumab Response in Hidradenitis Suppurativa Clinical Trials and Regulates Expression of BCL2. The Journal of investigative dermatology 2019 (PMID 31465739) | The IL-17/IL-23 Axis and Its Genetic Contribution to Psoriatic Arthritis. Frontiers in immunology 2021 (PMID 33574815) | Predicting anti-PD-1 responders in malignant melanoma from the frequency of S100A9+ monocytes in the blood. Journal for immunotherapy of cancer 2021 (PMID 33963011) | Activin-A impedes the establishment of CD4 + T cell exhaustion and enhances anti-tumor immunity in the lung. Journal of experimental & clinical cancer research : CR 2021 (PMID 34548096)
